Organism: Drosophila melanogaster
Source: Gene Ontology annotations
Aspect: biological process
Evidence codes: IMP mutant phenotype

Genes annotated directly (2):
- KaiR1D (Kainate-type ionotropic glutamate receptor subunit 1D): acts upstream of, IMP (part of positive regulation of synaptic transmission, glutamatergic) PMID:32973097
- Sol1 (Sol1): acts upstream of, IMP (part of positive regulation of synaptic transmission, glutamatergic) PMID:32973097

Further genes annotated to more specific terms (1):
- Rab3GAP1 (RAB3 GTPase activating protein subunit 1)

GO term: positive regulation of glutamate secretion, neurotransmission
Any process that activates or increases the frequency, rate or extent of glutamate secretion, where glutamate acts as a neurotransmitter.
Identifier: GO:1903296
Synonyms: up regulation of glutamate secretion, neurotransmission; up-regulation of glutamate secretion, neurotransmission; upregulation of glutamate secretion, neurotransmission
Parent terms: is a positive regulation of neurotransmitter secretion; is a positive regulation of glutamate secretion; is a positive regulation of synaptic transmission, glutamatergic; is a regulation of glutamate secretion, neurotransmission
Regulates: positively regulates glutamate secretion, neurotransmission
Child terms with annotated genes: positive regulation of glutamate neurotransmitter secretion in response to membrane depolarization (1)
